regulation of sterol transport
Homo sapiens, Harmonizome dataset GO Biological Process Annotations 2015

Any process that modulates the frequency, rate or extent of the directed movement of sterols into, out of or within a cell, or between cells, by means of some agent such as a transporter or pore. (Gene Ontology, GO_0032371)

Link: http://amigo.geneontology.org/amigo/term/GO:0032371
Set type: biological process

Genes (35):
- ABCA1 (ATP binding cassette subfamily A member 1)
- ABCA12 (ATP binding cassette subfamily A member 12)
- ABCA2 (ATP binding cassette subfamily A member 2)
- ABCA7 (ATP binding cassette subfamily A member 7)
- ABCG1 (ATP binding cassette subfamily G member 1)
- ABCG5 (ATP binding cassette subfamily G member 5)
- ABCG8 (ATP binding cassette subfamily G member 8)
- ADIPOQ (adiponectin, C1Q and collagen domain containing)
- APOA1 (apolipoprotein A1)
- APOA2 (apolipoprotein A2)
- APOA5 (apolipoprotein A5)
- APOC1 (apolipoprotein C1)
- APOC2 (apolipoprotein C2)
- APOC3 (apolipoprotein C3)
- APOE (apolipoprotein E)
- CETP (cholesteryl ester transfer protein)
- EGF (epidermal growth factor)
- LAMTOR1 (late endosomal/lysosomal adaptor, MAPK and MTOR activator 1)
- LEP (leptin)
- LIPG (lipase G, endothelial type)
- LRP1 (LDL receptor related protein 1)
- NFKB1 (nuclear factor kappa B subunit 1)
- NFKBIA (NFKB inhibitor alpha)
- NR1H2 (nuclear receptor subfamily 1 group H member 2)
- NR1H3 (nuclear receptor subfamily 1 group H member 3)
- PLA2G10 (phospholipase A2 group X)
- PLTP (phospholipid transfer protein)
- PON1 (paraoxonase 1)
- PPARG (peroxisome proliferator activated receptor gamma)
- PTCH1 (patched 1)
- SCP2 (sterol carrier protein 2)
- SHH (sonic hedgehog signaling molecule)
- SIRT1 (sirtuin 1)
- SREBF2 (sterol regulatory element binding transcription factor 2)
- TSPO (translocator protein)
